CKLF (Homo sapiens): relations recorded in curated interaction databases

CKLF interacts with APOB (IntAct/BioGRID) [PMID 28514442]; E2F1 (BIND) [PMID 12808131]; GLIPR1 (BioGRID) [PMID 33961781]; HNRNPL (BioGRID) [PMID 28611215]; HOXB9 (IntAct/BioGRID) [PMID 28514442, 33961781]; LRP6 (IntAct/BioGRID) [PMID 32296183]; TAF1 (BIND) [PMID 12808131].